Organism: Homo sapiens
Source: MSigDB 2026.2.Hs, WikiPathways

Members (59):
- EP300 (EP300 lysine acetyltransferase)
- BAMBI (BMP and activin membrane bound inhibitor)
- SMAD4 (SMAD family member 4)
- FKBP1A (FKBP prolyl isomerase 1A)
- ADAMTS10 (ADAM metallopeptidase with thrombospondin type 1 motif 10)
- IFNG (interferon gamma)
- TGFBR1 (transforming growth factor beta receptor 1)
- SKIL (SKI like proto-oncogene)
- STAT3 (signal transducer and activator of transcription 3)
- SMAD9 (SMAD family member 9)
- JAK1 (Janus kinase 1)
- SMAD5 (SMAD family member 5)
- RUNX2 (RUNX family transcription factor 2)
- STAT1 (signal transducer and activator of transcription 1)
- LEFTY1 (left-right determination factor 1)
- CREBBP (CREB binding lysine acetyltransferase)
- TNF (tumor necrosis factor)
- HRAS (HRas proto-oncogene, GTPase)
- SMAD7 (SMAD family member 7)
- SMAD1 (SMAD family member 1)
- LEF1 (lymphoid enhancer binding factor 1)
- SMAD2 (SMAD family member 2)
- SMAD6 (SMAD family member 6)
- ZFYVE9 (zinc finger FYVE-type containing 9)
- THBS1 (thrombospondin 1)
- ITGB6 (integrin subunit beta 6)
- WNT1 (Wnt family member 1)
- TGFBR3 (transforming growth factor beta receptor 3)
- NOG (noggin)
- FOXH1 (forkhead box H1)
- MIR302A (microRNA 302a)
- ZEB2 (zinc finger E-box binding homeobox 2)
- FST (follistatin)
- MAPK3 (mitogen-activated protein kinase 3)
- SMAD3 (SMAD family member 3)
- ZNF423 (zinc finger protein 423)
- ENG (endoglin)
- TFE3 (transcription factor binding to IGHM enhancer 3)
- FBN1 (fibrillin 1)
- NFKB1 (nuclear factor kappa B subunit 1)
- INHBA (inhibin subunit beta A)
- ADAMTSL2 (ADAMTS like 2)
- SERPINE1 (serpin family E member 1)
- FOS (Fos proto-oncogene, AP-1 transcription factor subunit)
- CTNNB1 (catenin beta 1)
- LIF (LIF interleukin 6 family cytokine)
- TGFBR2 (transforming growth factor beta receptor 2)
- MAPK9 (mitogen-activated protein kinase 9)
- JUN (Jun proto-oncogene, AP-1 transcription factor subunit)
- SPP1 (secreted phosphoprotein 1)
- TGFB1 (transforming growth factor beta 1)
- LTBP3 (latent transforming growth factor beta binding protein 3)
- SKI (SKI proto-oncogene)
- LTBP1 (latent transforming growth factor beta binding protein 1)
- EGF (epidermal growth factor)
- LEFTY2 (left-right determination factor 2)
- BMP4 (bone morphogenetic protein 4)
- RUNX3 (RUNX family transcription factor 3)
- TGIF1 (TGFB induced factor homeobox 1)

Gene list: WP_TGF_BETA_RECEPTOR_SIGNALING_IN_SKELETAL_DYSPLASIAS
TGF beta receptor signaling in skeletal dysplasias
Exact source: WP4816
